interleukin-12 complex
Xenopus tropicalis, Gene Ontology annotations

A protein complex that is composed of an interleukin-12 alpha (p35, product of the IL12A gene) and an interleukin-12 beta subunit (p40, product of the IL12B gene) and is secreted into the extracellular space.

Identifier: GO:0043514
Synonyms: IL-12 complex
Parent terms: is a extracellular protein-containing complex
Aspect: cellular component
Evidence codes: IBA biological aspect of ancestor

Genes annotated directly (2):
- LOC100493914: part of, IBA
- il12b (interleukin 12B): part of, IBA
